Invasive Candidiasis
Rattus norvegicus, Rat Genome Database disease ontology annotations

An important nosocomial fungal infection with species of the genus CANDIDA, most frequently CANDIDA ALBICANS. Invasive candidiasis occurs when candidiasis goes beyond a superficial infection and manifests as CANDIDEMIA, deep tissue infection, or disseminated disease with deep organ involvement.

Identifier: DOID:9000522
Synonyms: Invasive Candidiases
Parent terms: is a candidiasis; is a Invasive Fungal Infections
Child terms with annotated genes: Candidemia (2)
Evidence codes: ISO sequence orthology

Genes annotated directly (2):
- Itgam (integrin subunit alpha M): ISO PMID:21063074
- Ptx3 (pentraxin 3): severity, ISO PMID:30275011

Further genes annotated to more specific terms (2):
- Cd1d1 (CD1d1 molecule)
- Ephb2 (Eph receptor B2)
